# UNII-9Q765ZIF8L

Organism: Homo sapiens
Source: DSigDB
Evidence: PubChem bioassay activity

Targets (1):
- VDR (vitamin D receptor): Potency 44.6684 uM
